Transcription factor: ZBED6 (zinc finger BED-type containing 6)
Species: Homo sapiens
Database: ChEA3 tissue library, osteoblast
Content: genes co-expressed with the factor in samples of this tissue

Co-expressed genes (300):
BIRC6, HERC1, AC000367.1, ZNF805, AC092881.1, VPS13C, ANKRD36C, HSPD1P11, KIAA0825, SMG1P3, KDM5A, DSE, SMG1P1, ZBTB20, SLC30A7, RP11-484L7.2, UBR5, BLTP1, MGA, HIPK3, NBAS, TCP11L2, GCSAML, KLHL11, BRWD1,
RNF169, DYNC2H1, VPS13D, TBL1XR1, RP11-176H8.1, TIGD1, SHOC1, GDAP2, ATL3, AP000769.1, ILF2P1, ZNF460, RP11-453N18.1, SNRPGP18, HLA-DPB2, TTC34, RP4-777G9.1, HLA-Z, RP11-410C4.2, ATM, ARHGAP12, HSBP1P1, VNN3P, KCNJ13, ELOBP4,
ZNF652, PHB1P2, CTD-2008O4.1, H4C4, RAB37, ATG2B, RP11-277I20.2, CATSPERT, DENND4C, TULP4, ANKRD36, UHRF2P1, RP11-272L13.4, CHCHD4P5, STON2, TAS2R9, TECRL, ANKRD44, ERCC6L2, TRPM7, MARK2P8, STXBP5, AC005086.3, FAM151B, NFU1P2,
ZNF490, RTL1, RP11-3K24.3, TRAPPC2P2, CCDC7, OR7E13P, PRDM5, SLC25A47P1, RPS16P5, CSPG4P11, KLHL24, AC004945.1, MAPK9, GPR22, DUTP7, SETX, MTRNR2L10, BMS1P22, POMK, TMEM14EP, RP11-81B10.2, TRIM17, RIMBP3C, RP11-666A8.11, RPS3AP42,
CTB-159G17.4, AP000857.2, OMG, H2AC21, BICC1, APOBEC4, TAS2R30, RP1-102G20.4, ZNF442, OR7E2P, RP11-5N19.3, RP11-124L9.1, H4C5, OR3D1P, RPS26P5, H4C2, LRBA, AC083875.2, RPL18P10, SNX2P2, ZNF772, SLC4A7, SPATA31G1, RPL36AP48, RP11-21M7.2,
RP11-532F6.2, ZNF407, ADGB, RP11-307N16.6, FAM204CP, H2AC20, PLCG2, HAPSTR1, B3GAT1, DMXL1, CCDC144CP, PRR13P1, DAOA, ZNF484, RP13-461N9.2, SHPRH, APLF, RP11-393I2.2, USP34, FNIP1, RP11-420B22.2, ZNF221, AL358113.1, SUMO2P14, TNRC6B,
RP11-317B17.4, H2AC15, RP11-454F8.2, KANSL1L, ACAP2, H2AC4, EIF4E2P1, ACOX1, RALGAPA1P1, AC093084.1, H1-5, RSU1P3, RP11-170N16.2, HECA, HECTD1, AC004076.9, DST, RICTOR, AC007327.6, RP11-201O14.1, RP11-272L13.2, PCDHGB9P, PTEN, CEP350, TRAJ5,
FRRS1, DNAH7, AC016549.1, ICA1L, IL7, DSEL, RP11-144O23.22, MTRNR2L1, H4C6, RP11-673D15.7, KCND2, AC074375.1, RIMKLBP2, IPO8P1, H2BC3, CCDC171, POU5F2, TNPO1P1, RLIM, SLCO4C1, SPG11, LRIG2, USP9X, RP11-613M10.8, DYRK1A,
MTRNR2L13, H4C16, RP11-43D4.2, H1-4, GPR137C, CTB-20D2.1, RP3-453I5.2, ZNF808, FBXW7, KATNBL1P2, ERBIN, UTRN, PCNAP1, CTC-527H23.1, N4BP2, RPL21P23, RP1-27C22.1, RP11-157K17.5, RP1-34B20.21, BLID, MIB1, SLC16A7, SNX13, CPLANE1, RP11-8L18.3,
FMO3, SMG1P4, CFL1P3, LHFPL5, CSNK1A1, RC3H1, ZNF717, H2BC13, DNM1P47, RPL17P17, HNRNPA1P68, RP11-320P11.1, DIP2C-AS1, GGNBP1, MTRNR2L8, ZNF782, RP11-795J1.2, INSR, MTRNR2L12, RP11-430H12.2, RP11-351O1.4, KMT2C, NEK10, RP4-728D4.3, RBM15,
H2AC7, AC096921.2, ZNF141, RP11-274B21.1, RP11-2J18.1, ANKRD30BL, RP5-916O11.3, RP11-19G24.2, RP11-673D15.8, RLIMP1, COX6CP15, RP11-397P13.6, EVI2A, ANGPTL3, LARP4P, TRPS1, WDR7, VCPIP1, KRT18P31, RP11-525G12.1, RP11-687F6.4, MKRN5P, PARGP1, DNAJC19P8, FRS2,
RP11-768G7.1, ZYG11B, TENM4, ZNF417, NIP7P3, RPL9P16, BAZ2B, KRT8P44, PPP1R17, DYNAP, RP11-767L7.2, ANKRD36B, ANAPC10P1, H2BC10, DNAJC13, PIAS2, RP11-162A12.3, OR52D1, FAM133CP, NOTCH2NLA, RP11-631M6.3, PCDHGB8P, RP11-211A18.1, ZNF451, DMXL2
